Organism: Homo sapiens
Source: Enrichr library Virus-Host PPI P-HIPSTer 2020
Set type: human proteins that interact, or are predicted to interact, with a virus or viral protein
Resource: http://phipster.org/

Genes (14):
- STAT1 (signal transducer and activator of transcription 1)
- CUL3 (cullin 3)
- SRC (SRC proto-oncogene, non-receptor tyrosine kinase)
- UBC (ubiquitin C)
- STAT3 (signal transducer and activator of transcription 3)
- SQSTM1 (sequestosome 1)
- B2M (beta-2-microglobulin)
- CMAS (cytidine monophosphate N-acetylneuraminic acid synthetase)
- ATM (ATM serine/threonine kinase)
- CXADR (CXADR cell adhesion molecule)
- EGFR (epidermal growth factor receptor)
- GRB2 (growth factor receptor bound protein 2)
- NMT1 (N-myristoyltransferase 1)
- UBD (ubiquitin like modifier D)

Gene list: Echovirus E4 VP4
